Wolcott-Rallison syndrome
Mus musculus, Alliance of Genome Resources disease annotations

A syndrome that is characterized by permanent neonatal diabetes mellitus with multiple epiphyseal dysplasia, osteoporosis, growth retardation and frequently hepatic and renal dysfunction that has material basis in homozygous mutation in the eukaryotic translation initiation factor 2 alpha kinase 3 (EIF2AK3) gene on chromosome 2p11.2.

Identifier: DOID:0090060
Synonyms: EIF2AK3-related condition; IDDM-MED syndrome; multiple epiphyseal dysplasia with early-onset diabetes mellitus; Wolcott-Rallison dysplasia
Parent terms: is a autosomal recessive disease; is a syndrome; is a osteochondrodysplasia; is a type 1 diabetes mellitus
Evidence codes: IEA electronic annotation; TAS traceable author statement

Associated genes (1):
- Eif2ak3 (eukaryotic translation initiation factor 2 alpha kinase 3): implicated, TAS (Eif2ak3<tm1Drc>) PMID:11997520; TAS (Eif2ak3<tm1Dron>) PMID:11430819 | implicated via orthology, IEA based on EIF2AK3 (Hsa)
